Organism: Danio rerio
Source: Gene Ontology annotations
Aspect: biological process
Evidence codes: IEA electronic annotation

Genes annotated directly (1):
- plxna3 (plexin A3): involved in, IEA

Further genes annotated to more specific terms (28):
tncb, wnt4, sema3d, casp9, shtn1, jupa, ncaldb, pard3ab, pik3ca, cdh2, smn1, epha4a, epha4b, nsmfb, kif15, mxra5a, mapk14a, dip2ba, extl3, spast, l1camb, l1cama, clstn1, dscamb, slit3,
dcc, chrna1, ext2

GO term: regulation of extent of cell growth
Any process that modulates the extent of cell growth.
Identifier: GO:0061387
Parent terms: is a regulation of cell growth; part of regulation of cell size
Child terms with annotated genes: regulation of axon extension (23); regulation of collateral sprouting (8)
